# BARHL1

Organism: Homo sapiens
Source: Harmonizome dataset JASPAR Predicted Human Transcription Factor Targets 2025
Set type: transcription factor
Association: target gene-transcription factor associations predicted using known transcription factor binding site motifs
Measurement: association by computational motif search

BarH-like homeobox 1.  (NCBI Entrez Gene Database, 56751)

Genes (1921):
H4C15, AKAP17A, NT5C1B-RDH14, H2BC4, KDM3A, AREG, ZNF658, FAM133A, EPB41L5, ZNF33A, BUB1B-PAK6, DSPP, PLSCR5, MACIR, SLC39A13-AS1, SMAD1, MARCHF7, GLYATL3, TBC1D23, FPGT-TNNI3K, DAW1, TNFSF10, H3C7, OR4F17, TRIM51G,
CPAMD8, SSTR1, VAMP7, LYRM7, MRPL30, ZNF354A, CCDC47, CYLC2, DMTF1, RAB27B, CMC1, MMP13, CEACAM21, SLC39A12, MPZ, POLR3B, FKBP3, COPS2, GPR183, CCR5, LAMA4, CSN1S1, H2AC11, OR2T11, ZFAND6,
EXOC1, AMBN, SLC25A28, CSMD3, YIPF4, MMP10, TMPRSS15, BCHE, SERF1A, SERF1B, OR4F15, CXCL10, TEX13D, PLA2G4A, SIMC1, SAA2, TYW1, PMPCB, PTRH2, PNKD, HBS1L, EPGN, ZP4, GALNT1, ANKEF1,
KPRP, EFCAB12, DSCAM, SOX4, UBXN4, HEPN1, MMP25, MUC15, OR5A1, HTR2B, ZNHIT6, TEX47, PRSS3, PLAT, RPLP0, USP45, FTSJ1, COG3, OR2M4, CXCL11, SMR3B, CHRM5, CCDC15, PKD2L2, SPRY2,
GBP2, PLGLB2, RPL22L1, SLCO1B3, RNF141, CPSF6, CNGA2, LSM8, RFPL4A, DGKB, ETV5, KRTAP2-2, TRAPPC2, BMP4, GAGE12B, OFD1, PSMG4, OR4C45, GYPE, AFDN, OR1F1, GPR87, RIGI, SCGB1D1, REXO2,
IGSF6, SCN3A, RBM46, STS, ZFX, RBM41, ASIC5, GPHRA, MRPS9, OR4K13, MPP2, MYO1B, PMEL, KRT20, NELL2, TBL1XR1, SPMIP7, MAP3K19, RBAK-RBAKDN, EXOC4, SNTG1, OR2G6, B3GALT2, TNFSF18, KCNJ2,
DUSP19, IL5, ARHGEF33, OSTN, DTD1, CEMIP2, H3-3A, POLGARF, SELENOP, MYRIP, TMEM244, VTA1, CFAP70, SNRPN, PRKRIP1, ABCB5, CR1L, TEX101, HJV, LAMB4, OR5D13, F2RL2, OR5T3, GORASP2, BRPF3,
FABP4, FDX1, PGBD1, AMY2B, OR2T6, HOXC13, STAT4, FMC1-LUC7L2, HDGF, ZC3HC1, NUF2, FOXP3, OR52I2, GLIS3, CXXC1, PDE6C, PTPRB, METAP2, BABAM2, YAE1, ACTMAP, RAB33B, TANK, CDC14C, UCHL1,
TEX50, KDM4F, RFPL4AL1, RPA3, MMP1, OR5AC2, KCNE4, RPL34, OR13D1, CC2D2A, CHGA, CHGB, RRAD, PCDHB4, OR5AL1, FSBP, KLRF2, CYLC1, UBN2, COBLL1, EFCAB3, IL12B, ANGPTL1, TXK, TMPRSS11B,
OR2A7, TOX4, IMPG1, PRR23D2, PCNX4, IL18RAP, IL13RA2, VCAM1, DISP1, TMEM45B, SPNS1, FIBIN, PMEPA1, LNX1, MRFAP1L1, ZNF618, SPRY1, MED12, TMEM191C, GPC6, SAXO6, ACSL5, RSL24D1, RAB17, PLG,
PCNX1, CCDC181, PCDHA3, POLR2J3, RAB3C, SLC30A8, UCP2, ANAPC15, PPIG, PPP2R3B, MUC13, KERA, RAP1B, ATP6V1C1, SGK1, HERC3, STRADB, SLC10A2, GCC2, ZFY, TXLNB, MRPS35, LMNTD1, TCIM, CST9,
OR8H1, PMS2, RIOK2, CENPE, GPRIN3, GNAT2, ECT2, SPAG17, ZNF24, PLEKHA8, KAT14, PTPN21, GRPR, NUDT5, CDC123, NAB1, TMEM41B, ANO5, FMO4, FMNL1-AS1, PCSK5, SPATA17, ZNF383, ACSBG1, BBOX1,
KCTD20, TUBA8, HSF1, SLC7A8, PXT1, ZNF17, CYB5R2, BOP1, MYOG, OR8G1, SHROOM3, ZNF585B, LIN9, GLYATL1B, GZMK, PALLD, CLEC4C, DAND5, OTX2, MON2, BPGM, ERG, UBQLN2, FAM227A, PGPEP1L,
TSHR, FAM161A, TCEAL8, CBY1, USP50, CXCL5, ARHGAP36, LASP1, TINAGL1, UBTFL1, PAN3, CD28, TECTB, SCAF8, SRC, PNPLA4, RPL23, ZNF76, ADGRD1, PCDHA10, LIMS1, RNF220, CYP7A1, ABI3BP, TUBB2B,
TBCE, MIURF, OR5B3, OR7E24, NOX4, SEMG2, PMP2, OR13A1, TRPM8, ARGFX, ANXA9, SIAE, ASCL3, POLR1A, SDC2, NPL, TECTA, OR2G2, ICOS, GMNC, ARHGAP11B, TNIP1, FFAR4, LRRTM2, OR7A10,
CARD16, NYAP2, CD2, TFEC, MRPL37, ARMCX5-GPRASP2, RAB37, APLP2, MRNIP, SPATA31G1, ARHGAP11A-SCG5, OR4A47, KRTAP19-7, TSPAN33, KIF4B, KMO, OR5AS1, FABP12, UBE2A, OR8I2, RYBP, PLIN4, RHOF, IGFL2, RRAGB,
PTPRA, FIG4, ARMS2, PRRC2C, CFH, GOLGA8B, GGA2, IFT88, CASQ1, LRRK2, CYP2C18, TCEANC, AKR1B15, ALPK3, PCED1B, ODAM, OR6C75, MRPS27, FAM25G, CD84, PM20D1, CLNK, STOML3, NAALAD2, EVI5,
TRUB1, RNF7, TRIM43, OR5AR1, TNIP3, ATG13, NDST4, EQTN, GJA1, GJA9, PCDHGA10, SNX24, FAR1, ICE1, AMY2A, NDP, OSTC, DIAPH2, ROS1, LSM6, LTA4H, FAM209B, PARD3, SLC6A11, ZNF621,
PRAMEF14, CLK4, EXOSC7, OR56B1, NCAPG, AGBL3, UCHL3, DEFB125, PLS1, EYA4, RBP4, RHOJ, LXN, CMSS1, ANK2, STEAP2, BMP2, GPR21, TAS2R1, OR4K17, SPINK1, ZNF207, SRSF9, LYRM9, KIT,
UGT2B28, DMXL1, DERA, GJD4, SASH1, CHURC1-FNTB, RBMS3, NPIPB3, NPIPB4, RNF180, GAPT, TSPAN6, OR5M1, COMMD6, OR2T5, BZW1, CXCL13, UBN1, DDC, RTL9, KICS2, PRAMEF13, OPALIN, MYCBP2, GTF3C6,
GOLPH3L, KCNJ13, DBI, OR52A1, SMCO3, MASTL, RPL30, GRIA1, ZNF814, DMAP1, OR51G2, TRIT1, TSNAX-DT, BTG4, ATP7A, WDR13, DCX, CHIC1, TAAR9, PGK1, CDH19, WDR48, KLF5, CTAGE9, BLID,
CPE, F2R, AMPD1, ATMIN, PRL, NME5, IFI44L, OR5K2, PCYOX1, WDR89, TSHB, CAMK4, TAS2R39, PM20D2, MBIP, ATP6V1G3, COL3A1, POLR1H, H4C7, HOATZ, KRR1, TMUB2, RD3L, PDHA1, RPGRIP1,
TSLIG3B, C1QBP, AADAT, TAS2R20, GABRR3, MRPS10, ZFPM2, SLAIN2, CPA5, LCE5A, CNTF, SYPL2, TRIM26, FUT9, PAFAH1B2, PIN4, NDUFAF3, NLRP6, ASCL4, CEP41, PFKFB1, GAD1, VLDLR, UXT, USP53,
CXCL9, KIAA0408, XCL2, OR6Q1, OR10A3, ATXN7, VEPH1, HYAL4, MITF, CCNB1IP1, RNF13, LIPJ, OR4N4, STAM, PIK3CG, ING3, BBS12, DLC1, GPR85, FOXD4L5, HADH, L3MBTL3, OR1C1, ZNF223, MINAR1,
NPIPB12, OR4N4C, CFI, PLA2G5, OTP, TSPAN12, CTSV, PNLIP, XIRP2, IGSF9, MUC7, BUB1, NSUN3, BMX, UGT3A1, OMD, CDCP2, METTL18, MAGOHB, PODN, CAMK1G, DEFB105B, SP6, RAC2, TAS2R19,
RPUSD2, CES5A, OR10A5, TRIQK, CXXC4, THAP6, LCE1F, PLEKHG1, MBNL1, OR6K6, C1QTNF9, GKN2, UTS2, LRRC70, MRAP2, CEP85, SLC2A2, PRR14L, LCE3C, PCARE, SUGCT, SPIN2A, TRIM64C, NEU3, TSGA13,
KBTBD12, SOCS4, ZBTB22, SLC25A4, TMPRSS4, TSPAN19, HSD17B11, LRRIQ1, CCDC38, JAG1, ANXA10, ARID1B, IGSF5, UTS2R, GDAP1, KLHL41, OR1B1, DMBT1, GNPAT, MLC1, THEM4, KCTD4, DHRS9, MYL2, MYO16,
MGAM2, TXNDC8, IFITM1, FLG, ATP13A4, ITFG1, FBXW12, A2M, OPN5, FOXD4L4, FOXD4L3, SRPK2, PEDS1, FSAF1, CAPSL, DEFB136, MLIP, PPIAL4E, OR5D14, ZNF547, ARR3, SULF1, TMEM86A, SMG7, GPR174,
KIF14, ISLR2, SHKBP1, SNRNP70, GEN1, ADH6, UBE2C, PKD1L3, HAVCR2, NEXN, ITK, TMEM236, MAGIX, SLF2, SAMTOR, NGLY1, REG1B, NREP, MGME1, RFX7, AGPAT1, OR9K2, EYS, ZMAT1, OR6N2,
BMAL2, ERVV-1, COLGALT1, FABP1, LAMA2, ZNHIT3, SH2D3A, SLC7A2, PET117, THBS2, SERPINB9, DDX4, MLH3, RAD17, SRSF11, LRRC40, RFT1, TMEM255B, ASXL1, CCNI2, AMN, AURKA, SETD1A, SLC35E3, SESN3,
ZNF160, OIT3, CPLX4, MAGED1, ZBTB33, COQ10B, TMPRSS11A, OR6C6, GTF2E1, PGAP4, OR5D3, OR2K2, DLGAP2, PDK4, BPNT1, ATP10D, GDPD4, RBM25, PDHX, APBB1IP, RIC8B, OR4A16, MFSD11, TDRD15, CDK11B,
ANKRD66, CCDC57, MORC2, NCR3LG1, TRRAP, MFN1, DNAJB7, ANXA3, KCTD3, THY1, IL31, GALNT5, TOPORS, COMMD3-BMI1, ARID5B, SLC10A5, PRDM1, KRT72, PFDN1, ZNF234, NAGK, WNK1, NOL6, PCDHB6, TMPRSS11E,
POMP, VSX2, ECI2, BLNK, FGFBP2, BEST3, STYX, CNTN1, PRPF38A, HS2ST1, ZNF445, L3MBTL2, MYH4, ZCRB1, YAP1, GBP7, IRAG2, ATP5F1B, DGLUCY, NOCT, CALHM6, RMP64, ADGRL3, KCTD14, SIAH3,
PCDH15, IL36R, DCAF6, ARNT2, RPL36A-HNRNPH2, CPO, PRRX1, SCPEP1, TAS2R41, LANCL2, MED6, NFE2, CENPF, FAM169A, KLKB1, METTL25, KBTBD6, RAX, OR1A2, BTK, EGFL7, MS4A4E, PAICS, SOX1, SLC22A15,
RPL36A, SSBP3, BEST1, PDCD6IP, ZNF221, BCL11B, CNEP1R1, SELENOH, TTC29, FAM204A, GSTA4, TRIM6-TRIM34, IL18, VWA3B, COX7B2, NBAS, PFKL, CCSAP, FZD6, OR1J2, GALNT11, CENPQ, TMEM39A, TCAIM, MITD1,
VCPKMT, MEP1B, LSM14A, LIPF, LIX1, INAFM2, POGLUT1, VCX3B, HIF1AN, OR52M1, SLC25A2, PNLIPRP3, ADPRHL1, MMUT, RTL8C, H2BC5, CCP110, N4BP2L2, FANCM, FANCL, ROCK2, SMIM11, TAAR8, PCM1, DNPEP,
SPINK8, TMEM68, GP9, ODF2L, ASAP2, NEK2, EXOSC1, CLCA4, LONP1, FAM117A, EIF3H, HMMR, P3H2, MPP7, CCDC136, GYS2, MMP24, DZIP1L, FBXW2, KAT7, FCRL5, OSBPL6, BNIP1, CDH5, RBM15,
ZDHHC16, PCDHB14, UTP23, BPHL, PPM1B, TMEM268, UNC50, TMSB4Y, MTIF3, EFEMP1, DEF6, KLHL24, COA5, OR5K1, VN1R4, H2BC9, CADPS2, DLGAP3, VPS13A, PLAC8L1, NFKBID, INPP1, ZEB1, CDH12, POLR3F,
GP2, SEMG1, SNRPB2, ABHD4, JPH3, PGM5, TNMD, ZC2HC1B, RNASE3, TDO2, MYL1, EHBP1L1, SENP6, RGL4, AADACL2, CASP1, FCGR1A, DYRK1A, AGTRAP, AKAP1, OR6T1, ZDHHC13, OR5H1, TRHDE, NPNT,
GLIPR1L2, HIVEP2, FMR1NB, GYG1, ATRIP, OR10H4, B3GLCT, AFG1L, TAFA2, JHY, HEMK2, CCDC172, CHMP4B, MKRN2OS, XRCC5, BIVM-ERCC5, SLC35F4, TSPAN13, KRTAP3-3, WDR18, LGALS16, OR4D2, CYP4X1, KBTBD2, LRRC18,
CHRNA1, ZCCHC18, CCDC180, BAHCC1, FAM209A, DDI2, ERCC1, PAGE3, TDP1, OR9I1, SULT2A1, ZSCAN12, KLF7, CYP1A2, CNKSR2, CTAGE1, BTNL8, ZFAND2B, ZC3H18, DMD, SEH1L, FNDC4, PCDHGB7, KIAA0513, EPYC,
OR8H2, TCF21, DEFB112, PRKG2, PRR15L, SMG8, MSANTD3, ANGPTL3, MMP12, DKK2, DEFB126, MAP4K5, TRAF5, NABP2, PCDHGA12, OTOL1, BIVM, LOC105378220, IFNA6, OR10D3, MMP27, PTCD3, NDUFV2, TRIM49, ACVRL1,
MYRFL, ARPP21, OR2AJ1, ZSCAN20, HAUS4, TNFAIP6, TRIM72, MYCT1, OR4S2, SNAP29, HIF1A, OR4K2, EPB41, EPC1, OR10A2, CRISP3, CCNB2, TCF7L2, RAB14, SCOC, HEATR4, IMPA1, ZNF202, RAB9A, PARP8,
PARP6, OR6C76, PRTFDC1, RYR1, TPRN, AKAP5, ELAVL2, E2F5, PCDHA4, AMY1C, TELO2, CBLN2, OR5B21, ZNF578, SLC9A4, OR2L2, AASDHPPT, RGS21, KRTAP6-1, OOSP1, ATF7IP, POP5, POU2F3, MS4A3, VSIG1,
RASD2, HSPA2, PAPOLA, COMMD8, OR6C68, OR9G9, ELOVL3, OR51E2, PHF14, RAG2, SND1, GBP6, OR6N1, TMOD1, SMIM26, POGLUT2, FAM240B, PYDC5, PLAAT1, CFAP68, H2AC4, TMT1A, CPAP, OR51C1, SCYGR8,
SPMIP2, CCDC175, PSMB2, ZNF302, SAP30, LAMB1, MGA, HLA-F, AGMO, DCTN3, IGSF8, LY96, PRR32, MSR1, PCDHA11, PRDM9, SEC14L2, MAPK8, ANP32A, OGT, POU6F2, COMMD10, CPA4, NPFFR2, FOXJ2,
TMEM209, DNAJC12, POM121, CEP350, OR10J4, PMM2, KRTAP19-2, CFAP36, IREB2, WDR74, SLC27A2, EXOSC3, ZNF212, STARD4, LAMP5, KCNH7, ZNF317, DNAH9, LMCD1, IGF2BP1, SMTN, DHX36, ANKRD44, ITPRIPL1, TMC3,
GMNN, ATP8B4, CRX, C1QB, DCP1A, RGPD1, BET1, TSC22D2, LY6G6F, BRS3, ZNF235, NR2C2, LBP, NCOR1, OR10A4, ELMO3, SCGB2B2, OR4K15, TXNDC9, FLYWCH1, SEMA6D, USP25, SPOCK1, CSRP3, PIGH,
OVGP1, MEP1A, SNRPF, PTTG2, PCDHA1, WSCD1, PTPRU, SAA2-SAA4, CCR6, ARID2, SMARCA5, SLC22A25, UQCC1, POLR2G, TEK, DPP10, OR2L5, GPSM2, IMPG2, OR52E1, CYP39A1, OR4A5, RBL1, CAPN1, NTM,
HIKESHI, GPAT4, TMEM35A, TOGARAM2, LINC02210-CRHR1, DNAAF19, IGF2R, IFT81, TMC5, EXD3, OR5J2, SLC35F3, ALG6, EFCAB10, DCN, DCC, CTAGE8, CBLL1, NACA, AGAP3, LRRC9, RIPPLY1, RIPPLY2, TAAR2, SLCO2B1,
C8A, CHRNA9, FBXL22, ADARB1, MROH9, MS4A2, CCDC179, P2RY14, P2RY13, TMSB4X, SNURF, SCN11A, SLC6A15, OR2AK2, ADAM7, WDR49, RHOT2, KLHL6, LYG2, EFCAB8, CTLA4, ERICH6, RBMXL3, OCRL, GLYATL2,
AURKB, CMTM8, MSTN, MMP7, ATL1, NPAS1, SLC8A1, RCC1, NDUFAF4, OR2H2, ERCC6L, ANXA7, HTN3, TAS2R42, KRTAP9-6, LANCL1, KIF1A, DEFB127, SSPN, OR6B1, IDNK, OR4E1, TPH2, KRTAP4-1, FGF7,
TCEAL4, NMS, REPIN1, CRYGS, TREML1, TMEM123, F9, FAM229B, DCP1B, VPS26A, RPS6KA6, RGPD4, ASCC3, B3GALT5, GADL1, OR2W3, TRIM77, GIMAP4, SNTB1, UCN3, HEXIM2, ABCF3, OR2J3, HADHB, LMO7,
OR2AG1, ZNF800, RIMBP2, FTO, AKR1C4, PPARGC1A, LIPH, RXFP2, LCE1C, ZBTB9, CD274, TMEM14B, ZNF850, FFAR3, ZRANB1, COL10A1, LCMT1, CDC7, PPP1R42, CD46, IDO2, DGUOK, ZNF251, CCDC124, S100B,
TACR1, UBE2E3, OR10C1, ABCA9, SERPINA7, DDIAS, OR5M9, CATSPERB, ANO3, NUP35, SPRR2G, CDV3, GPX8, YPEL2, PCDHGA9, SELENOF, MIX23, KIFBP, NECTIN3, PWWP3A, GARS1, FLACC1, HOXA11, TP53I3, ZNF300,
SYT1, OR2T35, OR8J3, HLA-G, FBF1, CHMP6, FLRT3, RGS1, MRPS6, LHX2, IDI2, PLAC1, VAV3, RBM27, GLB1L3, ARL13A, ABCB1, CHRNA6, ILDR2, FBXO48, MRPL15, EMILIN1, RAB5B, MUCL1, ENTPD4,
SUCNR1, CEBPZ, SMR3A, TRIM55, PROSER3, DNAJC15, CDH13, ZNF626, OXSM, NAA20, CNKSR1, ETNPPL, BTNL2, SERPINB13, SYNE1, GPR19, HEATR5B, ZNF546, RGS18, ZNF706, KRTAP19-4, OLR1, CSNK1A1, APOH, CCDC7,
OR5L1, IPO7, MT1X, CYP4Z1, PATE3, NONO, NDUFAF7, GPATCH11, LRRC31, CCDC160, UBR2, LRIG3, IFNK, OR10G3, VPS37D, DCAF16, IL17F, NLRP4, MICU3, SPINT4, PPIP5K2, PDE8A, PDE8B, FILIP1, AP3S2,
ACAD9, GRM3, LRTM1, MAST4, TLN1, NUMA1, ALDH8A1, PMCH, MACC1, DCLRE1A, UPP1, DNAAF3, MAP2K4, PRELID2, PTCHD4, NRXN1, RASSF3, PIKFYVE, ADH7, ERC2, FAM216B, MMP26, COLQ, PRKAA2, FBLIM1,
LARP1, CCDC30, CYTL1, DAB2IP, CA12, GLRA3, PNRC2, FMN2, TMEM63B, FSD2, TAS2R8, NOS1AP, AKR1C1, GABRA2, ADH1C, XCL1, PSMC6, SLC25A46, TPD52, MAP7D3, IER5, PLXDC2, LRTOMT, OR4K14, ADAMTS15,
UGT1A9, AKR1C2, CELF2, IDH1, NPPB, OR11H2, RBM11, IAH1, KLRC3, ABCC2, LDHB, RNF10, RIT2, TMPRSS11F, OR5P3, SIX6, OR1Q1, SRSF8, SRI, TAS2R7, BCAP29, ST8SIA3, CD300E, ZNF175, REG3G,
FOXD4, PEX5, PCDHB11, ZBTB17, GIN1, SLC25A18, VIM, OR6C4, ZSWIM2, VASH1, CDK7, KCNAB1, HSPB6, SLAMF6, SCN7A, CREB3L4, LECT2, GJD3, S100G, PABPC5, NPIPB11, TMED7-TICAM2, PPM1D, ARPC2, OPN3,
OOSP2, OR2D3, OR10AG1, SLC35A5, FOXD4L6, ZNF683, AIM2, CCND1, KCND2, L3MBTL1, DECR1, RGMB, TMEM126B, FMO1, KRT83, FRG2C, MALRD1, OR2T2, MYH2, PHF11, GK2, POMGNT1, BMPR1A, MTR, SELE,
UTP4, PLPP3, LRRC51, DNAI7, IRAG1, H2BC14, FAM236A, ALKAL2, GUCA1ANB-GUCA1A, OR8U3, PPIAL4H, EXOC1L, ARLN, SPMAP2L, SIDT2, ERVV-2, RAPGEF3, SERPINI2, GAR1, BPIFB4, TBC1D14, CCL22, OR5T1, KRT3, OR3A1,
STARD10, MMP2, SLC5A3, ABCD3, TTF1, PGM1, ANGPTL5, SHISA3, IFI27, SERTM1, MPG, KRT76, ITGB3BP, OC90, FRRS1, GLRA2, UBE2F, HIBADH, CA1, KREMEN1, RNF44, TKTL1, TMEM191B, GSTM1, GSTM5,
MCCC2, URM1, TARP, ZNF583, SRY, PCDHB12, PCDHB16, ARAP1, CDK1, ITPR1, CNGA3, TMPRSS7, ABCC11, UFL1, KHDC4, NLRP2B, GPR15LG, ERGIC3, OR8J1, SLC25A36, BCL2L15, IFNW1, AP1S1, CFAP69, SAMD9,
CD5L, TAS2R50, HHLA1, RPA4, TBPL1, PLEKHS1, DTD2, SUN3, HLA-E, PIK3C2G, TNRC18, ANKUB1, TRPM6, ST18, SGCD, PGGT1B, ABCA4, GPT2, MPO, TAS2R13, CRYGC, PLP1, OR4C15, NXT1, CARTPT,
ATP1B4, MEF2C, CCDC141, EEFSEC, KRT26, SLC35G2, GFRA2, CD1E, USP26, APOOL, MLLT10, IFNA8, CFHR5, SWT1, AKAP6, SNRPB, OR4N5, PCBP2, GPHN, ARL14EPL, OR5M8, DGCR6L, ZNF608, ALX1, YIPF6,
IARS1, OPN1MW3, REG1A, RAPGEF6, CEP120, LRRC37A2, RFPL4B, LYPD5, SOS1, DCTN6, NOAZFP, CHI3L1, NANOG, CTCF, EMP1, UBE2G2, SLX4IP, OXA1L, DEFB4B, NOX3, RETNLB, CRNN, ACOX3, KRT1, MRPL44,
SPATS2L, OMG, LRRFIP2, ERP27, PSORS1C1, SLITRK3, SLC30A10, CCDC74A, SDHC, IFNG, HSFY1, SLC19A3, TAS2R43, HOXD11, SLC25A26, GPD2, AP3S1, R3HDM1, AMELX, FEM1C, ZNF761, ATAD3C, ZNF260, RAD52, ETV6,
TTC8, GNRH1, HEPACAM2, CA10, SLC2A14, SLC5A12, VAMP4, ARHGAP11A, PCDHGB3, CD163L1, FGL1, TMEM176A, SPINK6, BTN1A1, TRO, COLEC12, ZNF283, AKAP4, TAS2R3, TAS2R31, ZRANB3, RAB44, PTPRC, LCA5, FPGT,
TBL1X, OR51B6, ARHGAP5, TMEM232, CDK8, RABEPK, MYT1, NAIP, ORC4, NPIPB8, SLC35A1, FOXD4L1, PRDM7, VWA5A, SFT2D1, RPL21, OR6F1, CWC27, CWC22, BMP15, GPR34, C1GALT1, RTRAF, GASK1A, ODAD2,
CFAP107, MTLN, CCR5AS, SAXO5, SCPPPQ1, KRTAP2-3, AGXT, MLYCD, ZNF83, PCDH10, SEC14L3, RPS23, SNX30, ATP6V1E1, TCP11X2, HTR1E, TMEM67, POU1F1, GLRX2, KLHL4, PSMD5, CERKL, KRTAP20-3, ZNF701, SRRM1,
TFG, NEK3, KRTAP21-2, MCF2, AGR3, BAG5, NAP1L3, FGF13, REEP3, REEP2, TTF2, CSTF2, OR4M1, POLM, ZNF649, GALNT3, CACNG3, HAX1, PRDX1, SUCO, LOC102724023, CDKAL1, CENPI, SLC39A13, TBC1D8B,
SLC28A3, SLCO1B1, COX15, VPS8, TCHHL1, HEXIM1, DDR2, AIFM2, RPS19BP1, ELSPBP1, TIAM2, CRISP1, RGS7BP, LACC1, XDH, UPK3A, RBBP9, RAB42, PPP2R5B, PTGFRN, SMARCA2, CALCB, EID3, SLC9A7, SLC10A1,
RGS20, METTL8, FBXO27, SLC22A8, ASB5, VDAC3, HIP1R, ST7L, UBXN2B, NIPSNAP2, H2AC25, ACOD1, DHFR2, TMA7B, ZNF410, KBTBD7, KCNV2, HLA-DQA2, TEX11, ALMS1, XAB2, ZNF548, PMM1, KEL, CLEC7A,
CHRFAM7A, AKAP11, ZNF217, TOMM7, TTC36, HMGA2, DGKG, MTHFD2L, OR1L4, DTX3L, KPNB1, ZNF462, IGFL3, PET100, PTN, SFT2D3, SEPHS1, ZMYM4, ZNF524, VPS35L, CATSPERT

Link: https://ncbi.nlm.nih.gov/gene/56751
